Organism: Rattus norvegicus
Source: Reactome, Enrichment Map gene sets
Note: members projected from human orthologs

Genes (21):
- Akt1 (AKT serine/threonine kinase 1)
- Akt2 (AKT serine/threonine kinase 2)
- Akt3 (AKT serine/threonine kinase 3)
- Cd80 (Cd80 molecule)
- Cd86 (CD86 molecule)
- Ctla4 (cytotoxic T-lymphocyte-associated protein 4)
- Fyn (FYN proto-oncogene, Src family tyrosine kinase)
- Lck (LCK proto-oncogene, Src family tyrosine kinase)
- Lyn (LYN proto-oncogene, Src family tyrosine kinase)
- Ppp2ca (protein phosphatase 2 catalytic subunit alpha)
- Ppp2cb (protein phosphatase 2 catalytic subunit beta)
- Ppp2r1a (protein phosphatase 2 scaffold subunit A alpha)
- Ppp2r1b (protein phosphatase 2 scaffold subunit A beta)
- Ppp2r5a (protein phosphatase 2, regulatory subunit B', alpha)
- Ppp2r5b (protein phosphatase 2, regulatory subunit B', beta)
- Ppp2r5c (protein phosphatase 2, regulatory subunit B', gamma)
- Ppp2r5d (protein phosphatase 2, regulatory subunit B', delta)
- Ppp2r5e (protein phosphatase 2 regulatory subunit B', epsilon)
- Ptpn11 (protein tyrosine phosphatase, non-receptor type 11)
- Src (SRC proto-oncogene, non-receptor tyrosine kinase)
- Yes1 (YES proto-oncogene 1, Src family tyrosine kinase)

Pathway: Co-inhibition by CTLA4
Identifier: 10185373
